Kinase: CSNK1G1 (casein kinase 1 gamma 1)
Species: Homo sapiens
Database: PTMsigDB
Category: kinase substrate sites from in vitro kinase-to-phosphosite screens

Substrates and sites (111):
- ZFYVE19 (zinc finger FYVE-type containing 19): T170
- EIF4G1 (eukaryotic translation initiation factor 4 gamma 1): S1023
- EIF5B (eukaryotic translation initiation factor 5B): S66; S113
- EDF1 (endothelial differentiation related factor 1): T10
- PDIA3 (protein disulfide isomerase family A member 3): S474
- ARHGDIA (Rho GDP dissociation inhibitor alpha): S24
- HEXIM1 (HEXIM P-TEFb complex subunit 1): S97
- DPF2 (double PHD fingers 2): S142
- VCP (valosin containing protein): S13
- IMPDH2 (inosine monophosphate dehydrogenase 2): S508
- PHF6 (PHD finger protein 6): S150
- NCCRP1 (NCCRP1, F-box associated domain containing): S21
- CALU (calumenin): S300
- DCTN1 (dynactin subunit 1): S380
- AMPD2 (adenosine monophosphate deaminase 2): S109
- CTNNA1 (catenin alpha 1): S652
- SPART (spartin): S400
- UCHL3 (ubiquitin C-terminal hydrolase L3): S126
- ERO1A (endoplasmic reticulum oxidoreductase 1 alpha): S145
- RPS3 (ribosomal protein S3): S35
- SF3B5 (splicing factor 3b subunit 5): S9; T6
- PDXDC1 (pyridoxal dependent decarboxylase domain containing 1): S627
- PRDX6 (peroxiredoxin 6): S186
- PACSIN3 (protein kinase C and casein kinase substrate in neurons 3): S327; T326
- MAPK1IP1L (mitogen-activated protein kinase 1 interacting protein 1 like): S6
- EIF4EBP1 (eukaryotic translation initiation factor 4E binding protein 1): S112
- VIM (vimentin): S214
- GAPVD1 (GTPase activating protein and VPS9 domains 1): S740
- CKB (creatine kinase B): S163
- RPL17 (ribosomal protein L17): S111
- PABPC1 (poly(A) binding protein cytoplasmic 1): S322; T319
- CALR (calreticulin): S195
- LTA4H (leukotriene A4 hydrolase): S216
- SPEN (spen family transcriptional repressor): S96
- RIC8A (RIC8 guanine nucleotide exchange factor A): T440
- ARFGEF2 (ARF guanine nucleotide exchange factor 2): S1511; S1514
- LIMCH1 (LIM and calponin homology domains 1): S710
- MYH10 (myosin heavy chain 10): S1013
- RCN1 (reticulocalbin 1): S55
- ANXA2 (annexin A2): S127
- CPS1 (carbamoyl-phosphate synthase 1): S1090; S863; S1021
- TNRC6B (trinucleotide repeat containing adaptor 6B): S245
- PTEN (phosphatase and tensin homolog): S294
- CLNS1A (chloride nucleotide-sensitive channel 1A): S195; S197
- PRP4K (pre-mRNA processing factor kinase PRP4K): S8
- MDH1 (malate dehydrogenase 1): S243
- SLC1A3 (solute carrier family 1 member 3): S467
- EAPP (E2F associated phosphoprotein): S55
- CDC42EP4 (CDC42 effector protein 4): S239
- NAA35 (N-alpha-acetyltransferase 35, NatC auxiliary subunit): S12
- PPP6R3 (protein phosphatase 6 regulatory subunit 3): S537
- XPO1 (exportin 1): S450
- TJP1 (tight junction protein 1): S985
- LEO1 (LEO1 component of Paf1/RNA polymerase II complex): S14
- ARHGEF2 (Rho/Rac guanine nucleotide exchange factor 2): S948
- GRIPAP1 (GRIP1 associated protein 1): S635; S638
- LRRFIP1 (LRR binding FLII interacting protein 1): S712
- OTUD4 (OTU deubiquitinase 4): S839
- EIF4H (eukaryotic translation initiation factor 4H): S94
- EDC4 (enhancer of mRNA decapping 4): S887
- METAP2 (methionyl aminopeptidase 2): S60; S63
- DPYSL2 (dihydropyrimidinase like 2): S56
- CCAR2 (cell cycle and apoptosis regulator 2): S675; S678; S681
- EIF3B (eukaryotic translation initiation factor 3 subunit B): S185
- PRRC2A (proline rich coiled-coil 2A): S1089; S1092
- PLIN3 (perilipin 3): S205
- AARSD1 (alanyl-tRNA synthetase domain containing 1): S174
- SF3B2 (splicing factor 3b subunit 2): S317
- ATP5F1A (ATP synthase F1 subunit alpha): S53
- NKAP (NFKB activating protein): S269
- WDR81 (WD repeat domain 81): S670
- CLTC (clathrin heavy chain): S1494
- ITPA (inosine triphosphatase): S53
- ZC3H15 (zinc finger CCCH-type containing 15): S231
- CDV3 (CDV3 homolog): T4
- SLC4A1AP (solute carrier family 4 member 1 adaptor protein): S709
- SUCLG2 (succinate-CoA ligase GDP-forming subunit beta): S280
- LSM14A (LSM14A mRNA processing body assembly factor): S333
- NFKB1 (nuclear factor kappa B subunit 1): S743
- SQSTM1 (sequestosome 1): S332
- RPS27A (ribosomal protein S27a): T55
- PPP1R2 (protein phosphatase 1 regulatory inhibitor subunit 2): S87
- ANXA5 (annexin A5): S37
- SNRNP200 (small nuclear ribonucleoprotein U5 subunit 200): S42
- RIF1 (replication timing regulatory factor 1): S1706
- HSPH1 (heat shock protein family H (Hsp110) member 1): S811
- TIMM44 (translocase of inner mitochondrial membrane 44): S193
- NAP1L4 (nucleosome assembly protein 1 like 4): S12; S121
- ARFGAP1 (ARF GTPase activating protein 1): S348
- HAX1 (HCLS1 associated protein X-1): S141; S144
- POLD1 (DNA polymerase delta 1, catalytic subunit): S60
- HNRNPU (heterogeneous nuclear ribonucleoprotein U): S59
- RIOK2 (RIO kinase 2): S332; S335
- STRN (striatin): S217
- PPP1R12A (protein phosphatase 1 regulatory subunit 12A): S827
- SET (SET nuclear proto-oncogene): S108
- RBM34 (RNA binding motif protein 34): S92
- NOLC1 (nucleolar and coiled-body phosphoprotein 1): S638
- DST (dystonin): S5126
- EIF2S2 (eukaryotic translation initiation factor 2 subunit beta): S158
- EEF1G (eukaryotic translation elongation factor 1 gamma): S304
- C1QBP (complement C1q binding protein): S87; S201; S205
- USP5 (ubiquitin specific peptidase 5): S785
- NUDC (nuclear distribution C, dynein complex regulator): S285
- SMARCA4 (SWI/SNF related BAF chromatin remodeling complex subunit ATPase 4): S699
- MCM4 (minichromosome maintenance complex component 4): S131
- YARS1 (tyrosyl-tRNA synthetase 1): S386
- MPHOSPH10 (M-phase phosphoprotein 10): S171
- SNRNP70 (small nuclear ribonucleoprotein U1 subunit 70): S410
- EIF3J (eukaryotic translation initiation factor 3 subunit J): S20
- ILF3 (interleukin enhancer binding factor 3): S190
